# PMC8481886-Table 2.xlsx-A subsets-AF MSC UdRPC MSC

Organism: Homo sapiens
Source: Enrichr library Rummagene transcription factors
Set type: gene sets mined from supplementary tables of open-access papers
Resource: https://rummagene.com/

Genes (1538):
ABITRAM, ABTB2, ABTB3, ACE, ACP5, ACSL5, ACSM1, ACTRT2, ACVR2B, ACY3, ADAD2, ADAM12, ADAM8, ADAMTS13, ADAMTS3, ADAMTSL2, ADAP1, ADAP2, ADARB2, ADAT3, ADD2, ADGRA3, ADGRB1, ADGRE2, ADGRE5,
ADGRG1, ADGRG5, ADGRG6, ADGRL1, ADGRL4, ADIPOQ, ADPRHL1, ADRA1D, ADRA2B, ADRA2C, ADSS1, AFDN, AFG1L, AGAP2, AGBL4, AGER, AGXT, AIPL1, AJM1, ALK, ALS2CL, AMELX, AMELY, AMER3, AMH,
AMHR2, AMIGO3, AMN, AMPD3, ANK1, ANKLE1, ANKRD23, AP1M2, APOBEC3B, APOBEC3D, APOBEC3F, APOBEC3G, APOBEC3H, APOBR, APOM, AQP12A, AQP12B, AQP2, AQP5, AQP7, AQP7B, AQP7P3, ARAP2, ARHGAP27, ARHGAP4,
ARHGAP42, ARHGAP8, ARHGEF16, ARHGEF37, ARID3B, ARRDC5, ARSG, ARTN, ASB10, ASB16, ASB9, ASGR1, ASIC4, ASPDH, ASPG, ASPNAT, ASRGL1, ATAD3A, ATAD3B, ATAD3C, ATG9B, ATP13A5, AVPR1A, B3GAT2, B3GNT3,
B3GNT4, B3GNT7, B3GNT8, B4GALNT1, B4GALNT3, BAIAP2L2, BATF3, BBOF1, BCL11A, BCL2, BCL7A, BCLAF3, BCO1, BCORL1, BEAN1, BEND3, BEST2, BGLAP, BHLHE41, BICDL1, BICRAL, BIK, BIRC7, BMP2, BMP8A,
BMP8B, BORCS5, BORCS6, BORCS8, BORCS8-MEF2B, BRSK2, BTBD17, BUB1B-PAK6, C1QA, C1QB, C2CD4C, C2CD4D, CACNA1A, CACNA1G, CACNA1I, CACNA2D2, CACNG6, CACNG8, CALHM6, CALML3, CAMK2B, CAMK2N2, CAMKV, CAMSAP3, CAPN13,
CAPN3, CAPNS2, CARD11, CARMIL1, CARNMT1, CARNS1, CASTOR1, CASTOR2, CASTOR3P, CASZ1, CATIP, CATSPERQ, CBX7, CCDC116, CCDC120, CCDC157, CCDC166, CCDC180, CCDC191, CCL18, CCL22, CCL25, CCL27, CCL3, CCL3L1,
CCL3L3, CCNJL, CCNO, CCR10, CD164L2, CD22, CD300C, CD300LG, CD7, CD70, CD79A, CDA, CDCP1, CDH15, CDH16, CDH22, CDH23, CDH6, CEACAM1, CEACAM19, CEACAM21, CEACAM3, CEACAM4, CEACAM5, CEACAM6,
CEACAM7, CELF2, CELF3, CELSR2, CELSR3, CENPC, CENPU, CEP126, CEP20, CFAP107, CFAP206, CFAP410, CFAP65, CGB1, CGB2, CGB3, CGB5, CGB7, CGB8, CHAT, CHDH, CHMP4C, CHN2, CHRD, CHRDL2,
CHRFAM7A, CHRNA7, CHRNB2, CHRNB4, CHRND, CHST13, CHST4, CHURC1-FNTB, CIART, CIDEB, CIITA, CIP2A, CISH, CKMT1A, CKMT1B, CLCN2, CLCNKA, CLCNKB, CLDN1, CLDN19, CLDN22, CLDN4, CLDN9, CLEC18A, CLEC18B,
CLEC18C, CLEC2L, CLEC4E, CLVS1, CMPK2, CMTM5, CMTM8, CNFN, CNIH2, CNTFR, COA7, COA8, COLGALT2, COPS9, COQ8B, CORO1A, CORO7, CPLANE1, CPLX2, CPM, CRACR2B, CRB3, CRIP3, CRPPA, CRX,
CRYBB1, CRYBB3, CSF2RB, CSF3, CSF3R, CSH1, CSH2, CSHL1, CSMD2, CTAG1A, CTAG1B, CTAGE1, CTAGE15, CTAGE4, CTAGE6, CTAGE8, CTAGE9, CTCFL, CX3CL1, CXCL1, CXCL16, CXCL2, CXCL3, CXCL5, CXCL6,
CXCR3, CYP1A2, CYP27B1, CYP2C18, CYP2D6, CYP2D7, CYP2F1, CYP2F2P, CYP2S1, CYP3A5, CYP46A1, CYP4A11, CYP4A22, CYP4F3, CYSRT1, CYTH4, DAND5, DBH, DCAF1, DCDC2, DDC, DDN, DEFB115, DEFB4A, DEFB4B,
DENND1C, DENND6B, DEPDC1B, DEPP1, DERL3, DGAT2, DIPK1B, DKKL1, DLGAP3, DLK2, DLL1, DLL3, DLX4, DMTN, DNAAF1, DNAAF4, DNAH1, DNAH11, DNAH5, DNAI4, DNAJB13, DND1, DNM3, DNMT3B, DOC2A,
DOP1A, DPF1, DPH7, DPPA4, DSC2, DUOXA1, DUSP15, DUSP4, DYNLT4, DZANK1, EBF3, EDA2R, EDARADD, EDN2, EEF1A2, EEF1AKMT2, EEF1AKMT3, EFCC1, EFNA1, EFNA3, EFR3B, ELAVL3, ELF3, ELFN1, ELFN2,
ELP1, EMSY, EMX1, EMX2, ENPP4, ENTPD8, EOMES, EPB41L4B, EPCAM, EPHB1, EPN3, EPS8L1, ERBIN, ERG28, ERN2, ERO1B, ESPL1, ESPN, ESR1, ESR2, ETFBKMT, ETV3L, EVX1, EXOC3L2, EXOC3L4,
F12, F13A1, F2, F2RL3, F7, F8, FA2H, FAM149A, FAM181A, FAM186B, FAM241B, FAM47E, FAM47E-STBD1, FATE1, FBXO16, FBXO2, FBXO24, FBXO27, FBXO41, FCGR2A, FCMR, FCRL3, FCRL5, FCRL6, FCRLA,
FETUB, FGD3, FGF11, FGF17, FHIT, FHOD3, FIGN, FIGNL2, FITM1, FLT4, FMC1, FMC1-LUC7L2, FN3K, FNDC5, FNDC7, FNDC9, FNTB, FOLR1, FOSB, FOXB2, FOXD4, FOXD4L1, FOXD4L3, FOXD4L4, FOXD4L5,
FOXD4L6, FOXI2, FOXJ1, FREY1, FTCD, FXYD2, FXYD7, FZD5, FZD9, GAL3ST2, GALNT14, GALNT16, GALNT3, GALNT9, GALR3, GAP43, GARIN2, GARIN5A, GATA1, GATB, GCHFR, GCOM1, GDAP1L1, GDF5, GDF7,
GDPD1, GFAP, GGN, GGT1, GGT2P, GGT3P, GGT5, GGTLC1, GGTLC2, GGTLC3, GH1, GH2, GHSR, GIPC3, GIPR, GKAP1, GLB1L2, GLIS2, GLS2, GLTPD2, GNAO1, GNB3, GP1BB, GP9, GPAT2,
GPBAR1, GPHB5, GPIHBP1, GPR132, GPR150, GPR157, GPR15LG, GPR27, GPR35, GPR39, GPR4, GPR6, GPX6, GRB14, GRID1, GRIK3, GRIK5, GRIN1, GRM4, GSAP, GSG1L, GSTA1, GSTA2, GSTA3, GSTA5,
GSTT1, GSTT2, GSTT2B, GUCA1A, GUCA1ANB-GUCA1A, GUCY1B1, GUCY2D, GYPA, GYPB, GYPE, H1-7, H2AZ2, HAMP, HAP1, HAS3, HBA1, HBA2, HBB, HBD, HCN3, HDGFL2, HES7, HEXD, HEXIM2, HEYL,
HGH1, HID1, HIPK4, HK3, HKDC1, HLA-DMB, HLA-DQB1, HLA-DQB2, HLA-DRB1, HLA-DRB3, HLA-DRB4, HLA-DRB5, HMX1, HNF1B, HNRNPU, HOGA1, HOXA1, HOXA11, HOXA7, HOXB13, HOXB8, HOXB9, HOXC10, HOXC5, HOXC9,
HOXD10, HOXD8, HOXD9, HPCA, HPGD, HPN, HRH3, HSD17B1, HSF2BP, HSPA4L, HTR5A, ICAM2, ICAM5, IFT22, IGFALS, IGFBPL1, IGFL2, IGFL3, IGFL4, IGFLR1, IGSF3, IGSF9B, IHO1, IKZF4, IL12RB1,
IL12RB2, IL17F, IL17RE, IL18BP, IL22RA1, IL23A, IL2RG, IL4I1, INA, INAFM1, INAVA, INCA1, INHA, INKA2, INPP5D, INPP5J, INS, INSYN1, INTS13, INTS14, INTS6L, IQCF5, IQCJ-SCHIP1, IQCN, IRAG1,
IRF5, IRGC, IRX5, IRX6, ISLR2, ISM2, ITGAX, ITGB4, ITGB6, ITIH4, IZUMO1, JAG2, JCHAIN, JMJD7, JPH4, JSRP1, KANK3, KCNA7, KCNC4, KCND1, KCNE1, KCNE5, KCNG2, KCNH3, KCNIP2,
KCNIP3, KCNJ11, KCNJ12, KCNJ15, KCNJ16, KCNJ18, KCNK16, KCNK7, KCNQ1, KCNQ2, KCTD14, KDM7A, KIAA1549, KIF12, KIF18B, KIF21B, KIF5A, KIR2DL1, KIR2DL2, KIR2DL3, KIR2DL4, KIR2DL5A, KIR2DL5B, KIR2DP1, KIR2DS1,
KIR2DS2, KIR2DS3, KIR2DS4, KIR2DS5, KIR3DL1, KIR3DL2, KIR3DL3, KIR3DP1, KIR3DS1, KIRREL1, KIRREL3, KISS1, KISS1R, KIZ, KLHDC7B, KLHDC9, KLHL13, KLHL26, KLHL3, KLHL31, KLK1, KLK5, KLK6, KLK9, KLRG2,
KMT5C, KNL1, KPNA7, KRT222, KRT32, KRT33A, KRT4, KRT40, KRT6A, KRT6B, KRT6C, KRT81, KRT83, KRT9, KRTAP10-1, KRTAP10-10, KRTAP10-11, KRTAP10-12, KRTAP10-2, KRTAP10-3, KRTAP10-4, KRTAP10-5, KRTAP10-6, KRTAP10-8, KRTAP10-9,
KRTAP12-2, KRTAP12-3, KRTAP17-1, KRTAP19-1, KRTAP19-3, KRTAP19-5, KRTAP19-6, KRTAP3-1, KRTAP3-3, KRTAP5-10, KRTAP5-2, KRTAP5-5, KRTAP5-7, KRTAP9-2, KRTAP9-3, KRTAP9-4, KRTAP9-6, KRTAP9-7, KRTAP9-8, KRTAP9-9, KYAT1, L1CAM, LAD1, LAIR1, LAIR2,
LAMA3, LAMB3, LAMC2, LARGE1, LAT2, LBX2, LCE1B, LCE1C, LCE1E, LCE3A, LCE3B, LCE3C, LCE3D, LCE3E, LCN12, LDLRAD1, LDLRAD2, LENEP, LGI4, LHB, LHX5, LINS1, LIPE, LIPT2, LMNTD2,
LMTK3, LNP1, LPAR5, LRATD2, LRFN1, LRG1, LRRC24, LRRC25, LRRC26, LRRC3, LRRC34, LRRC56, LRRC61, LRRC75B, LSR, LST1, LTA, LTB, LTB4R, LTB4R2, LTK, LY6D, LY9, LYG1, LYPD3,
LYPD5, MADCAM1, MAJIN, MAL, MAL2, MALL, MAP3K9, MAP7, MAPK8IP2, MAPT, MARCHF9, MARK1, MASP2, MATN4, MBLAC1, MC2R, MCHR1, MEAK7, MEF2B, MEI1, MELTF, MESD, MFSD2B, MGAT5B, MIA2,
MICOS10, MICOS10-NBL1, MIDEAS, MIEF2, MINDY4, MIOX, MIP, MLIP, MLXIPL, MMP24, MMP28, MMP7, MNMIP1, MPP2, MPPED1, MPZL3, MRAP, MRGPRD, MRGPRE, MRNIP, MROH5, MROH6, MRTFB, MSLN, MST1R,
MSX2, MT-ATP6, MT-CO3, MT-ND1, MT1X, MT2A, MTARC1, MTARC2, MTCL1, MTERF2, MTERF4, MYBPC3, MYBPH, MYCL, MYCLP1, MYL11, MYO1F, MYO1G, MYO3A, MYO5B, MYOM2, MYOZ1, MYOZ3, MYT1, MYZAP,
NAGS, NANOS1, NANOS2, NAPSA, NATD1, NBL1, NCCRP1, NCF1, NCF1B, NCF1C, NCKAP1L, NCR1, NDUFAF8, NECAB2, NECTIN1, NEFL, NEMP2, NEU2, NEU4, NEURL1, NHERF4, NHLH1, NHLRC4, NIBAN1, NINJ2,
NIPAL4, NKAIN1, NKAIN4, NKD1, NKX1-2, NKX2-1, NKX2-5, NLGN3, NLRP2, NLRP3, NLRP7, NME5, NMNAT3, NMUR1, NODAL, NOL4L, NOS1, NOS2, NOVA2, NOXA1, NPAS1, NPAS3, NPB, NPBWR1, NPC1L1,
NPW, NR0B2, NR1D1, NRARP, NRTN, NRXN2, NSD2, NSD3, NT5C1B, NT5C1B-RDH14, NTN3, NTNG2, NUP58, NUTM2A, NUTM2B, NUTM2D, NUTM2E, NUTM2F, NUTM2G, NXNL1, OAS2, OASL, OBP2A, OBP2B, ODAD1,
ODF4, ODR4, OLFM1, OOEP, OR10G4, OR10G7, OR10G8, OR10G9, OR2A14, OR2A2, OR2T29, OR2T4, OR2T5, OR51D1, OR52B2, OR52R1, OR5H1, OR5H15, OR5H2, OR5H8, OSBP2, OSCAR, OSGIN1, OTUB2, P3H4,
PABPC1L2B, PADI1, PADI2, PAH, PAK3, PAK6, PALMD, PAPPA2, PAQR9, PARD6B, PARVG, PATJ, PAX2, PAX3, PAX5, PAX8, PCDHA13, PCDHA4, PCDHGA1, PCNX4, PCSK1N, PCSK4, PDCD1, PDE2A, PDE6G,
PDGFB, PDZD7, PDZK1IP1, PF4, PF4V1, PGAP4, PGAP6, PGBD5, PGC, PGGHG, PHETA2, PHKG1, PHOSPHO1, PI16, PIANP, PIDD1, PIGZ, PIM2, PITPNM2, PITX3, PKD1L1, PKLR, PKMYT1, PLAAT3, PLCB2,
PLCH2, PLD6, PLEKHB1, PLEKHG6, PLIN4, PLPP2, PLPP7, PLPPR3, PLPPR4, PLS1, PLXNB3, PMEL, PNMA8A, PNPLA5, PNPLA7, PODXL2, POLR1G, POLR2M, POMGNT2, POU2F2, PPARGC1B, PPM1H, PPM1L, PPP1R1A, PPP1R3G,
PPP4R3A, PRAG1, PRAP1, PRB1, PRB2, PRB3, PRB4, PRCD, PRDM16, PRELID3B, PRELP, PRH1, PRH2, PRKCG, PRKCZ, PRKN, PRLH, PROB1, PRODH, PROM1, PROM2, PROZ, PRR12, PRR29, PRR30,
PRR35, PRR7, PRRC2B, PRRT2, PRRT4, PRSS1, PRSS2, PRSS22, PRSS3, PRSS3P2, PRSS53, PRSS57, PRSS8, PRXL2A, PRXL2B, PRXL2C, PSD4, PSG1, PSG3, PSG4, PSG6, PSG7, PSG8, PSG9, PSME3IP1,
PSTPIP1, PTCD1, PTCH2, PTCRA, PTGDR2, PTH2, PTP4A3, PTPN3, PTPN6, PUDP, PWP2, PYCR3, RAB19, RAB20, RAB34, RAB36, RAB37, RAB3A, RAB6B, RAB9B, RAET1E, RAET1G, RAET1L, RANBP2, RAP1GAP,
RAP1GAP2, RAPGEF3, RBM14, RBM14-RBM4, RBM20, RBM47, RD3, REEP6, RELT, RESF1, RETN, RETREG1, RGL3, RGS20, RGS9, RHBDL1, RHCE, RHD, RHOF, RHPN1, RIC1, RIMBP3, RIMBP3B, RIMBP3C, RIMKLA,
RIPK4, RMP64, RNASE13, RNF128, RNF144B, RNF180, RNF208, RNF223, RNF39, RNF43, ROPN1, ROPN1B, RPH3AL, RSPH10B, RSPH10B2, RTF2, RTL1, RTN4RL1, RTN4RL2, RTP1, RUBCN, RUNDC3A, RUNX3, RXFP3, S100A2,
SAA1, SAA2, SACK1A, SACK1C, SALL1, SALL4, SAMD10, SAMD12, SAMTOR, SAPCD2, SBK1, SCAMP5, SCARA5, SCN2B, SCX, SDCBP2, SEBOX, SEC14L4, SEC16B, SELENOH, SELENOI, SELENOS, SEMA4D, SEMA5B, SEMA6A,
SEMA6B, SEPTIN4, SEPTIN7, SEPTIN8, SERINC4, SERPINA1, SERPINB3, SERPINB4, SERPIND1, SERPINF2, SEZ6L, SFN, SFT2D3, SFTPA1, SFTPA2, SFTPB, SFTPC, SGCA, SH2D3C, SH2D5, SH2D6, SHBG, SHC3, SHISA2, SHISA7,
SHISA9, SIDT1, SIGLEC14, SIGLEC15, SIGLEC5, SIM2, SIX2, SLAMF8, SLC11A1, SLC16A11, SLC16A8, SLC18A3, SLC19A1, SLC22A15, SLC22A2, SLC22A8, SLC25A35, SLC25A45, SLC25A47, SLC25A51, SLC25A52, SLC29A2, SLC2A14, SLC2A3, SLC2A4,
SLC2A5, SLC30A2, SLC30A3, SLC34A3, SLC35E2A, SLC35E2B, SLC37A1, SLC37A2, SLC38A3, SLC44A3, SLC4A11, SLC52A3, SLC5A10, SLC5A9, SLC60A2, SLC66A1, SLC68A1, SLC6A12, SLC6A13, SLC6A17, SLC6A18, SLC6A19, SLC6A3, SLC6A7, SLC7A8,
SLC8A2, SLC9A5, SLCO2A1, SLCO2B1, SLCO4A1, SLCO5A1, SLF1, SLN, SLPI, SMIM11, SMPDL3B, SNORC, SNX10, SOD3, SORBS2, SORL1, SOX10, SOX14, SOX15, SP140, SP140L, SP9, SPACA4, SPACA9, SPACDR,
SPAG1, SPATA31D3, SPATA33, SPDEF, SPDYA, SPEM1, SPINDOC, SPN, SPNS2, SPP1, SPRED3, SPRR4, SPTB, SPTBN2, SPTBN4, SPTSSB, SRGAP3, SRSF12, SSC4D, SSTR3, SSTR4, SSX1, SSX2, SSX2B, SSX3,
SSX4, SSX4B, SSX5, SSX6P, SSX7, SSX8P, SSX9P, ST14, STAC, STAC2, STARD8, STK32B, STMN2, STMP1, STRA6, SULT1C3, SULT1C4, SUSD2, SUSD4, SWSAP1, SYBU, SYNE4, SYNGR3, SYP, SYT13,
SYTL1, SYTL3, TACSTD2, TAGLN3, TAMALIN, TARS3, TAS1R1, TAS1R3, TASOR, TASOR2, TBATA, TBX1, TBX19, TBX6, TBXA2R, TCAF2, TCAF2C, TCAP, TCEAL3, TCEAL5, TCF15, TCF7, TCF7L1, TCIM, TEDC1,
TEDC2, TENT4A, TEPSIN, TEX36, TF, TGM5, TH, THPO, THRB, TIE1, TKFC, TLCD3B, TLNRD1, TM6SF2, TMC3, TMC6, TMC8, TMCC3, TMEM102, TMEM114, TMEM121, TMEM130, TMEM132E, TMEM139, TMEM144,
TMEM150B, TMEM150C, TMEM151A, TMEM169, TMEM171, TMEM184A, TMEM229B, TMEM255B, TMEM266, TMEM278, TMEM38A, TMEM52, TMEM59L, TMEM63C, TMEM82, TMEM86A, TMEM89, TMEM92, TMOD1, TMPRSS4, TMPRSS5, TMPRSS6, TMPRSS9, TNFRSF10A, TNFRSF10B,
TNFRSF10C, TNFRSF10D, TNFRSF13B, TNFSF10, TNFSF9, TNNI1, TNNT1, TNS2, TOGARAM1, TP73, TPD52, TPGS1, TPSAB1, TPSB2, TPSG1, TRAF1, TREML1, TREML2, TREX2, TRIM15, TRIM36, TRIM46, TRIM50, TRIM55, TRIM58,
TRIM63, TRPM2, TRPV6, TSPAN1, TSPAN15, TSPAN32, TSPAN33, TSPO2, TSPOAP1, TSSK3, TTC21A, TTC9, TTYH1, TUBA3C, TUBA3D, TUBB4A, TVP23A, TYROBP, UCN, UGT1A1, UGT2B10, UGT2B11, UGT2B15, UGT2B17, UGT2B28,
UGT2B4, UGT2B7, UNCX, UPK1A, UPK3A, UQCC2, USF3, USH1C, USH1G, USP27X, UTF1, UTP25, UTS2R, VANGL2, VAV3, VCPKMT, VGF, VGLL2, VIPR1, VPS50, VSIG2, VSTM5, VSX1, VWA7, VWCE,
VWF, WAPL, WASHC2A, WASHC2C, WASHC4, WDR62, WFDC12, WFDC2, WFIKKN1, WNT10A, WNT10B, WNT3, WNT3A, WNT6, WNT7A, WNT7B, WNT9B, WWC1, XIRP1, YAE1, YBX2, YJEFN3, YJU2, YPEL1, ZBED3,
ZBTB7C, ZC3H12D, ZDHHC14, ZFP2, ZFR2, ZFYVE28, ZNF169, ZNF296, ZNF385A, ZNF536, ZNF541, ZNF575, ZNF709

Study: PMC8481886
